Organism: Homo sapiens
Source: miEAA, NPInter mature

microRNAs (1):
- hsa-miR-877-3p

microRNA set: HMGB3
